abnormal intrahepatic bile duct morphology
Mus musculus, Mouse Genome Informatics, Mammalian Phenotype annotations of single-gene genotypes

any structural anomaly of the passages within the liver for the conveyance of bile

Identifier: MP:0009497
Synonyms: abnormal intrahepatic biliary system morphology
Parent terms: is a abnormal liver morphology; is a abnormal bile duct morphology
Child terms with annotated genes: abnormal biliary ductule morphology (1); abnormal interlobular bile duct morphology (1)

Genes whose perturbation gives this phenotype (2):
- Foxm1 (forkhead box M1): Foxm1<tm1.1Rhc>/Foxm1<tm1.1Rhc> PMID:15531365
- Pkhd1 (polycystic kidney and hepatic disease 1): Pkhd1<tm1Sswi>/Pkhd1<tm1Sswi> PMID:18286309

Further genes annotated to more specific terms (2):
Lztfl1, Zmynd11
